# keratan sulfate proteoglycan biosynthetic process

Organism: Gallus gallus
Source: Gene Ontology annotations
Aspect: biological process
Evidence codes: IBA biological aspect of ancestor; IEA electronic annotation

The chemical reactions and pathways resulting in the formation of keratan sulfate proteoglycans, which consist of a core protein linked to a keratan sulfate glycosaminoglycan. The keratan sulfate chain is composed of the repeating disaccharide unit beta-(1,4)-N-acetyl-D-glucosamine-beta-(1,3)-galactose, both of which can be sulfated. Keratan sulfate chains can be covalently linked either to an asparagine residue (N-linked) of the core protein via a high mannose oligasacccharide linker or to serine/threonine residues (O-linked) of the core protein via a core 2 type-linker.

Genes annotated directly (4):
- B3GNT7 (UDP-GlcNAc:betaGal beta-1,3-N-acetylglucosaminyltransferase 7): involved in, IBA; IEA
- CHST6 (carbohydrate sulfotransferase 6): involved in, IBA; IEA
- CHST1 (carbohydrate sulfotransferase 1): involved in, IEA
- B4GALT4 (beta-1,4-galactosyltransferase 4): involved in, IEA

Identifier: GO:0018146
Synonyms: keratan sulfate anabolism; keratan sulfate biosynthesis; keratan sulfate formation; keratan sulfate synthesis; keratan sulphate biosynthesis; keratan sulphate biosynthetic process
Parent terms: is a proteoglycan biosynthetic process; is a keratan sulfate proteoglycan metabolic process
